GO term: ribonuclease MRP activity
Species: Candida albicans SC5314
Database: Gene Ontology annotations
Description: Catalysis of the site-specific cleavage of RNA by a catalytic RNA-mediated mechanism; substrates include the A3 site in the ITS1 of pre-rRNA.
Identifier: GO:0000171
Synonyms: RNase MRP
Parent terms: is a RNA endonuclease activity; is a hydrolase activity, acting on ester bonds
Aspect: molecular function
Evidence codes: IBA biological aspect of ancestor

Genes annotated directly (3):
- CAALFM_C112480WA (uncharacterized protein): contributes to, IBA
- CAALFM_C400740WA (ribonuclease P/MRP protein subunit): contributes to, IBA
- POP3 (Pop3p): contributes to, IBA
